# positive regulation of macrophage fusion

Organism: Mus musculus
Source: Gene Ontology annotations
Aspect: biological process
Evidence codes: IBA biological aspect of ancestor; IDA direct assay; IEA electronic annotation; IGI genetic interaction; IMP mutant phenotype; ISO sequence orthology

Any process that activates or increases the frequency, rate or extent of macrophage fusion.

Genes annotated directly (7):
- Tyrobp (TYRO protein tyrosine kinase binding protein): involved in, IMP PMID:18957693; IBA; IEA; ISO
- Ocstamp (osteoclast stimulatory transmembrane protein): acts upstream of or within, IGI with Dcstamp PMID:22865856
- Dnmt1 (DNA methyltransferase 1): involved in, ISO
- Trem2 (triggering receptor expressed on myeloid cells 2): involved in, IMP PMID:18957693
- Dcstamp (dendrocyte expressed seven transmembrane protein): acts upstream of or within, IGI with Ocstamp PMID:22865856 | involved in, IMP PMID:16061724; IDA PMID:16937266
- Smarca4 (SWI/SNF related, matrix associated, actin dependent regulator of chromatin, subfamily a, member 4): involved in, ISO
- Adam9 (ADAM metallopeptidase domain 9): involved in, ISO

Identifier: GO:0034241
Parent terms: is a regulation of macrophage fusion; is a positive regulation of syncytium formation by plasma membrane fusion
Regulates: positively regulates macrophage fusion
